chronic progressive external ophthalmoplegia
Mus musculus, Alliance of Genome Resources disease annotations

A mitochondrial myopathy characterized by weakness of extraocular muscles, usually evident from bilateral ptosis and/or ophthalmoplegia, that has material basis in mitochondrial DNA deletions.

Identifier: DOID:12558
Synonyms: CPEO; Graefe's disease; Graefe disease; Mitochondrial Ocular Myopathy; ocular muscular dystrophy; Ocular Myopathy of Von Graefe Fuchs
Parent terms: is a ophthalmoplegia; is a mitochondrial myopathy
Child terms with annotated genes: autosomal dominant progressive external ophthalmoplegia with mitochondrial DNA deletions 2 (3); autosomal dominant progressive external ophthalmoplegia with mitochondrial DNA deletions 5 (2); autosomal dominant progressive external ophthalmoplegia with mitochondrial DNA deletions 6 (1); autosomal dominant progressive external ophthalmoplegia with mitochondrial DNA deletions 3 (1); autosomal dominant progressive external ophthalmoplegia 1 (1); autosomal dominant progressive external ophthalmoplegia with mitochondrial DNA deletions 4 (3); Kearns-Sayre syndrome (1); Progressive External Ophthalmoplegia with Mitochondrial DNA Deletions, Autosomal Recessive (6)
Evidence codes: IEA electronic annotation

Associated genes (3):
- Polg (polymerase (DNA directed), gamma): implicated via orthology, IEA based on MIP1 (Sce), POLG (Hsa)
- Slc25a4 (solute carrier family 25 (mitochondrial carrier, adenine nucleotide translocator), member 4): implicated via orthology, IEA based on SLC25A4 (Hsa)
- Twnk (twinkle mtDNA helicase): implicated via orthology, IEA based on TWNK (Hsa)

Further genes annotated to more specific terms (11):
- Dguok (deoxyguanosine kinase)
- Dna2 (DNA replication helicase/nuclease 2)
- Polg2 (polymerase (DNA directed), gamma 2, accessory subunit)
- Rnaseh1 (ribonuclease H1)
- Rrm1 (ribonucleotide reductase M1)
- Rrm2b (ribonucleotide reductase M2 B (TP53 inducible))
- Slc25a31 (solute carrier family 25 (mitochondrial carrier; adenine nucleotide translocator), member 31)
- Slc25a5 (solute carrier family 25 (mitochondrial carrier, adenine nucleotide translocator), member 5)
- Tfam (transcription factor A, mitochondrial)
- Tk2 (thymidine kinase 2, mitochondrial)
- Top3a (topoisomerase (DNA) III alpha)
